# congenital leptin deficiency

Organism: Homo sapiens
Source: Rat Genome Database disease ontology annotations
Evidence codes: IAGP association of genotype and phenotype

A syndrome characterized by severe early-onset obesity, hyperphagia, hypogonadotropic hypogonadism, and neuroendocrine and metabolic dysfunction that has material basis in homozygous or compound heterozygous mutation in LEP on chromosome 7q32.1.

Genes annotated directly (2):
- LEP (leptin): IAGP from ClinVar; IAGP from OMIM; IAGP from ClinVar PMID:15937081; 4 more
- LEPR (leptin receptor): IAGP from ClinVar PMID:25741868

Identifier: DOID:0111334
Synonyms: LEPD; leptin deficiency; leptin deficiency or dysfunction; leptin dysfunction; nonsyndromic morbid obesity 1; obesity due to congenital leptin deficiency
Parent terms: is a autosomal recessive disease; is a physical disorder; is a morbid obesity; is a syndrome; is a inherited metabolic disorder
